voltage-gated monoatomic ion channel activity
Mus musculus, Gene Ontology annotations

Enables the transmembrane transfer of an ion by a voltage-gated channel. An ion is an atom or group of atoms carrying an electric charge by virtue of having gained or lost one or more electrons. A voltage-gated channel is a channel whose open state is dependent on the voltage across the membrane in which it is embedded.

Identifier: GO:0005244
Synonyms: voltage gated ion channel activity; voltage-dependent ion channel activity
Parent terms: is a monoatomic ion channel activity; is a voltage-gated channel activity
Child terms with annotated genes: NMDA glutamate receptor activity (7); voltage-gated monoatomic anion channel activity (17); voltage-gated monoatomic cation channel activity (144); voltage-gated monoatomic ion channel activity involved in regulation of presynaptic membrane potential (17); voltage-gated monoatomic ion channel activity involved in regulation of postsynaptic membrane potential (5)
Aspect: molecular function
Evidence codes: IBA biological aspect of ancestor; IDA direct assay; IEA electronic annotation; IGI genetic interaction; IMP mutant phenotype; ISO sequence orthology; ISS sequence or structural similarity

Genes annotated directly (17):
- Vdac3 (voltage-dependent anion channel 3): enables, ISO
- Clcn3 (chloride channel, voltage-sensitive 3): enables, ISO
- Kcnq3 (potassium voltage-gated channel, subfamily Q, member 3): enables, IGI with Kcnq2 PMID:12223552; IEA
- Calhm1 (calcium homeostasis modulator 1): enables, IMP PMID:23467090; IEA; ISO
- P2rx5 (purinergic receptor P2X, ligand-gated ion channel, 5): enables, ISO; IEA
- Kcnq2 (potassium voltage-gated channel, subfamily Q, member 2): enables, IGI with Kcnq3 PMID:12223552; IEA
- Cacna1h (calcium channel, voltage-dependent, T type, alpha 1H subunit): enables, ISS; ISO
- Vdac1 (voltage-dependent anion channel 1): enables, ISS (has input chloride; has input potassium(1+)); IEA; ISO
- Tmem37 (transmembrane protein 37): enables, IEA
- Kcnq5 (potassium voltage-gated channel, subfamily Q, member 5): enables, IEA
- Trpm4 (transient receptor potential cation channel, subfamily M, member 4): enables, ISO PMID:12799367
- Ano6 (anoctamin 6): enables, IDA PMID:23021219; IBA
- Kcnq4 (potassium voltage-gated channel, subfamily Q, member 4): enables, IEA
- Clcnka (chloride channel, voltage-sensitive Ka): enables, ISO
- Calhm3 (calcium homeostasis modulator 3): enables, IDA PMID:29681531
- Vdac2 (voltage-dependent anion channel 2): enables, IDA (has input chloride; has input potassium(1+)) PMID:10430654; ISS (has input chloride; has input potassium(1+)); ISO
- Pkd2 (polycystin 2, transient receptor potential cation channel): enables, IEA; ISO

Further genes annotated to more specific terms (156):
Grin3b, Cacng3, Hvcn1, Tmem87a, Kcnq1, Cacna1e, Tmem43, Cacng5, Kcnj14, Cacna2d4, Cacna1a, Lrrc52, Kcng2, Cnga2, Cacnb1, Kcne1, Kcnh5, Hcn4, Kcnn4, Clcn6, Cacna1d, Kcnip2, Kcnd1, Catsper1, Kcnk10,
Kcne5, Cacnb2, Scn2b, Kcng4, Kcnb1, Kcnh3, Kcna6, Kcnj8, Kcnk3, Kcns3, Cacng4, Kcng1, Kcnma1, Trpa1, Kcnk18, Hcn2, Kcnab2, Kcnk13, Cacna1i, Cachd1, Kcnv2, Kcnk7, Kcnab1, Cacna2d3, Rimbp2,
Kcnk2, Kcnj3, Kcnj16, Clcn5, Kcnt1, Clcnkb, Kcnh1, Kcnj10, Ano1, Hcn3, Grin2c, Kcnd2, Kcnk9, Kcnb2, Hcn1, Kcnj9, Cacna1c, Kcnh2, Kcnh6, Scn2a, Kcnc2, Lrrc55, Kcnc1, Grin1, Kcnj4,
Cacng1, Kcne3, Kcnk5, Kcnn1, Catsper2, Kcnj12, Grin3a, Kcnj13, Kcna10, Kcnab3, Cacna1f, Kcnmb4, Htr1b, Cacng8, Scn10a, Abcc9, Kcnj1, Kcnj5, Grin2a, Kcnv1, Kcna7, Kcnh4, Kcnh8, Cacna1s, Lrrc38,
Cacng2, Tmem109, Ncs1, Kcnj15, Cacna2d1, Grin2d, Gphr, Kcnn2, Snap25, Catsper3, Cacna2d2, Kcnk16, Cacnb4, Kcna5, Kcnh7, Tmc4, Lrrc26, Slc17a3, Catsper4, Kcnk1, Ryr1, Kcnc3, Kcns1, Kcne2, Tmc1,
Grm7, Cacna1g, Kcnn3, Cacnb3, Tmc2, Tpcn2, Clcn4, Kcnc4, Grin2b, Kcns2, Clcn1, Kcnj6, Kcng3, Kcne4, Kcnd3, Kcnt2, Kcnk6, Kcna2, Kcnj2, Cacng7, Tspoap1, Kcna1, Kcna4, Scn1a, Clcn2,
Kcnf1, Cacna1b, Kcna3, Oprm1, Kcnk4, Kcnj11
